# proximal/distal pattern formation involved in nephron development

Organism: Macaca mulatta
Source: Gene Ontology annotations
Aspect: biological process
Evidence codes: IEA electronic annotation

The regionalization process in which specific areas of cell differentiation are determined along a proximal/distal axis of a nephron. The proximal/distal axis is defined by a line that runs from the center of the kidney (proximal end) outward (distal end).

Genes annotated directly (1):
- IRX3 (iroquois homeobox 3): involved in, IEA

Further genes annotated to more specific terms (4):
HES5, IRX1, IRX2, OSR1

Identifier: GO:0072047
Synonyms: proximal-distal pattern formation involved in nephron development; proximal/distal nephron patterning
Parent terms: is a proximal/distal pattern formation; part of nephron development
Child terms with annotated genes: specification of nephron tubule identity (5); proximal/distal pattern formation involved in metanephric nephron development (2)
